Organism: Homo sapiens
Source: DisGeNET, curated associations
Class: Disease or Syndrome; Congenital Abnormality

Associated genes (13):
- COL1A1 (collagen type I alpha 1 chain): score 0.90; CTD, GENOMICS_ENGLAND; 1 papers
- COL1A2 (collagen type I alpha 2 chain): score 0.70; GENOMICS_ENGLAND; 0 papers
- SERPINF1 (serpin family F member 1): score 0.60; GENOMICS_ENGLAND; 1 papers
- CRTAP (cartilage associated protein): score 0.60; CTD; 1 papers
- P3H1 (prolyl 3-hydroxylase 1): score 0.60; CTD; 1 papers
- SPARC (secreted protein acidic and cysteine rich): score 0.52; CTD, GENOMICS_ENGLAND; 2 papers
- WNT1 (Wnt family member 1): score 0.40; GENOMICS_ENGLAND; 2 papers
- TMEM38B (transmembrane protein 38B): score 0.39; GENOMICS_ENGLAND; 1 papers
- PLOD2 (procollagen-lysine,2-oxoglutarate 5-dioxygenase 2): score 0.35; GENOMICS_ENGLAND; 1 papers
- P4HB (prolyl 4-hydroxylase subunit beta): score 0.32; GENOMICS_ENGLAND; 1 papers
- MESD (mesoderm development LRP chaperone): score 0.31; GENOMICS_ENGLAND; 1 papers
- TENT5A (terminal nucleotidyltransferase 5A): score 0.30; GENOMICS_ENGLAND; 1 papers
- TAPT1 (transmembrane anterior posterior transformation 1): score 0.30; GENOMICS_ENGLAND; 1 papers

Disease: Osteogenesis Imperfecta
UMLS: C0029434
